SLC25A5-AS1
Homo sapiens, miEAA, NPInter mature

microRNAs (29):
hsa-miR-106a-3p hsa-miR-129-5p hsa-miR-134-5p hsa-miR-145-3p hsa-miR-199a-5p hsa-miR-223-3p hsa-miR-28-3p hsa-miR-296-3p hsa-miR-3118 hsa-miR-3167 hsa-miR-320b hsa-miR-320c hsa-miR-320d hsa-miR-326 hsa-miR-330-3p hsa-miR-370-3p hsa-miR-378a-5p hsa-miR-378b hsa-miR-378c hsa-miR-378d hsa-miR-378e hsa-miR-378f hsa-miR-378h hsa-miR-378i hsa-miR-422a
hsa-miR-4429 hsa-miR-5195-3p hsa-miR-6893-3p hsa-miR-876-5p
